Organism: Homo sapiens
Source: Harmonizome dataset GO Molecular Function Annotations 2023
Set type: molecular function
Association: gene-molecular function associations from curated gene annotations
Measurement: association by literature curation

Genes (9):
- ELAVL4 (ELAV like RNA binding protein 4)
- HNRNPL (heterogeneous nuclear ribonucleoprotein L)
- PRPF8 (pre-mRNA processing factor 8)
- RBM20 (RNA binding motif protein 20)
- RBM24 (RNA binding motif protein 24)
- RBM4 (RNA binding motif protein 4)
- RBM41 (RNA binding motif protein 41)
- RBM7 (RNA binding motif protein 7)
- RNPC3 (RNA binding region (RNP1, RRM) containing 3)

Set: pre-mRNA intronic binding
Interacting selectively and non-covalently with an intronic sequence of a pre-messenger RNA (pre-mRNA). (Gene Ontology, GO_0097157)
Link: http://amigo.geneontology.org/amigo/term/GO:0097157
